# protein tetramerization

Organism: Homo sapiens
Source: Harmonizome dataset GO Biological Process Annotations 2015
Set type: biological process

The formation of a protein tetramer, a macromolecular structure consisting of four noncovalently associated identical or nonidentical subunits. (Gene Ontology, GO_0051262)

Genes (89):
- ACADL (acyl-CoA dehydrogenase long chain)
- PDSS1 (decaprenyl diphosphate synthase subunit 1)
- S100A10 (S100 calcium binding protein A10)
- RYR3 (ryanodine receptor 3)
- VASP (vasodilator stimulated phosphoprotein)
- SHMT2 (serine hydroxymethyltransferase 2)
- PCBD1 (pterin-4 alpha-carbinolamine dehydratase 1)
- PCBD2 (pterin-4 alpha-carbinolamine dehydratase 2)
- GRIN1 (glutamate ionotropic receptor NMDA type subunit 1)
- TGM3 (transglutaminase 3)
- ADSL (adenylosuccinate lyase)
- NLGN1 (neuroligin 1)
- CAT (catalase)
- DHRS4 (dehydrogenase/reductase 4)
- USP16 (ubiquitin specific peptidase 16)
- PDSS2 (decaprenyl diphosphate synthase subunit 2)
- SRR (serine racemase)
- IDE (insulin degrading enzyme)
- ACHE (acetylcholinesterase (Yt blood group))
- IGF1R (insulin like growth factor 1 receptor)
- KCNJ10 (potassium inwardly rectifying channel subfamily J member 10)
- GNMT (glycine N-methyltransferase)
- ACACB (acetyl-CoA carboxylase beta)
- NUDT21 (nudix hydrolase 21)
- ALDOC (aldolase, fructose-bisphosphate C)
- AASS (aminoadipate-semialdehyde synthase)
- INSR (insulin receptor)
- SHMT1 (serine hydroxymethyltransferase 1)
- OXA1L (OXA1L mitochondrial inner membrane insertase)
- MTMR2 (myotubularin related protein 2)
- CPSF7 (cleavage and polyadenylation specific factor 7)
- DCTPP1 (dCTP pyrophosphatase 1)
- ALDH5A1 (aldehyde dehydrogenase 5 family member A1)
- UXS1 (UDP-glucuronate decarboxylase 1)
- CDA (cytidine deaminase)
- RRM1 (ribonucleotide reductase catalytic subunit M1)
- CPSF6 (cleavage and polyadenylation specific factor 6)
- KCNJ12 (potassium inwardly rectifying channel subfamily J member 12)
- TP73 (tumor protein p73)
- TRPM8 (transient receptor potential cation channel subfamily M member 8)
- ACACA (acetyl-CoA carboxylase alpha)
- DCXR (dicarbonyl and L-xylulose reductase)
- ACTN2 (actinin alpha 2)
- SAMHD1 (SAM and HD domain containing deoxynucleoside triphosphate triphosphohydrolase 1)
- THG1L (tRNA-histidine guanylyltransferase 1 like)
- NAXE (NAD(P)HX epimerase)
- TK1 (thymidine kinase 1)
- HMGCR (3-hydroxy-3-methylglutaryl-CoA reductase)
- CCL5 (C-C motif chemokine ligand 5)
- DNM1L (dynamin 1L)
- GPX3 (glutathione peroxidase 3)
- CRYZ (crystallin zeta)
- CBR4 (carbonyl reductase 4)
- TP63 (tumor protein p63)
- TP53 (tumor protein p53)
- GFPT1 (glutamine--fructose-6-phosphate transaminase 1)
- HPRT1 (hypoxanthine phosphoribosyltransferase 1)
- CRTC3 (CREB regulated transcription coactivator 3)
- CTH (cystathionine gamma-lyase)
- TRPV5 (transient receptor potential cation channel subfamily V member 5)
- KCNJ2 (potassium inwardly rectifying channel subfamily J member 2)
- HMGCL (3-hydroxy-3-methylglutaryl-CoA lyase)
- DPYS (dihydropyrimidinase)
- PFKL (phosphofructokinase, liver type)
- SBF2 (SET binding factor 2)
- ME1 (malic enzyme 1)
- EVL (Enah/Vasp-like)
- RXRG (retinoid X receptor gamma)
- CNGB1 (cyclic nucleotide gated channel subunit beta 1)
- RRM2 (ribonucleotide reductase regulatory subunit M2)
- ALDOA (aldolase, fructose-bisphosphate A)
- RXRA (retinoid X receptor alpha)
- ACOT13 (acyl-CoA thioesterase 13)
- LRP4 (LDL receptor related protein 4)
- GLS (glutaminase)
- RPS19 (ribosomal protein S19)
- CUTC (cutC copper transporter)
- CRTC1 (CREB regulated transcription coactivator 1)
- ATP5IF1 (ATP synthase inhibitory factor subunit 1)
- IMPDH2 (inosine monophosphate dehydrogenase 2)
- PPAT (phosphoribosyl pyrophosphate amidotransferase)
- DECR1 (2,4-dienoyl-CoA reductase 1)
- DHPS (deoxyhypusine synthase)
- ANXA2 (annexin A2)
- SOD2 (superoxide dismutase 2)
- H3-4 (H3.4 histone, cluster member)
- CRTC2 (CREB regulated transcription coactivator 2)
- ACADS (acyl-CoA dehydrogenase short chain)
- FBP1 (fructose-bisphosphatase 1)

Link: http://amigo.geneontology.org/amigo/term/GO:0051262
